decreased cholesterol level
Mus musculus, Mouse Genome Informatics, Mammalian Phenotype annotations of single-gene genotypes

less than normal amount in the body of the principal sterol of vertebrates and the precursor of many steroids, including bile acids and steroid hormones; it is a component of the plasma membrane lipid bilayer and of plasma lipoproteins and can be found in all animal tissues

Identifier: MP:0003983
Synonyms: reduced cholesterol level
Parent terms: is a abnormal cholesterol level; is a decreased sterol level
Child terms with annotated genes: decreased circulating cholesterol level (410); decreased liver cholesterol level (25); decreased brain cholesterol level (7); decreased lung cholesterol level (2)
Further genes annotated only to more specific terms: 412

Genes whose perturbation gives this phenotype (19):
- Abcg5 (ATP binding cassette subfamily G member 5): Abcg5<tm1Plo>/Abcg5<tm1Plo> PMID:14699507
- Abcg8 (ATP binding cassette subfamily G member 8): Abcg8<tm1Elk>/Abcg8<tm1Elk> PMID:15040800
- Agrp (agouti related neuropeptide): Agrp<tm1Mws>/Agrp<tm1Mws> PMID:16330327
- Bpnt1 (3'(2'), 5'-bisphosphate nucleotidase 1): Bpnt1<tm1Yrk>/Bpnt1<tm1Yrk> PMID:23479625
- C1qtnf2 (C1q and tumor necrosis factor related protein 2): C1qtnf2<tm1Lex>/C1qtnf2<tm1Lex> PMID:31439668
- Cd44 (CD44 antigen): Cd44<tm1Hbg>/Cd44<tm1Hbg> PMID:16557236
- Dhcr7 (7-dehydrocholesterol reductase): Dhcr7<tm1Fdp>/Dhcr7<tm1Fdp> PMID:11230174; Dhcr7<tm2Fdp>/Dhcr7<tm2Fdp> PMID:16446309; Dhcr7<tm1Fdp>/Dhcr7<tm2Fdp> PMID:16446309
- Entpd5 (ectonucleoside triphosphate diphosphohydrolase 5): Entpd5<tm1Rre>/Entpd5<tm1Rre> PMID:19176496
- Fa2h (fatty acid 2-hydroxylase): Fa2h<tm1.1Hama>/Fa2h<tm1.1Hama> PMID:21491498
- Gena381: Gena381/Gena381<+>
- Inpp5k (inositol polyphosphate 5-phosphatase K): Inpp5k<tm1Brd>/Inpp5k<+> PMID:18573875
- Lcat (lecithin cholesterol acyltransferase): Lcat<tm1Hgc>/Lcat<tm1Hgc> PMID:9188474
- Leprot (leptin receptor overlapping transcript): Leprot<tm1.2Damj>/Leprot<tm1.2Damj> PMID:38716728
- Mbp (myelin basic protein): Mbp<shi>/Mbp<shi> PMID:2547434
- Pctp (phosphatidylcholine transfer protein): Pctp<tm1Bor>/Pctp<tm1Bor> PMID:15576839
- Pex2 (peroxisomal biogenesis factor 2): Pex2<tm1Plf>/Pex2<tm1Plf> PMID:14673138
- Plp1 (proteolipid protein (myelin) 1): Plp1<tm1Kan>/Y PMID:23322581
- Sc5d (sterol-C5-desaturase): Sc5d<tm1Fdp>/Sc5d<tm1Fdp> PMID:12812989
- Srebf2 (sterol regulatory element binding factor 2): Srebf2<lop13>/Srebf2<lop13> PMID:21858719
